Organism: Danio rerio
Source: FishEnrichr library GO Biological Process GeneRIF Predicted zscore
Set type: genes predicted for the term from their co-expression with genes already linked to it

Genes (73):
ephb4b, fosl2, yap1, tie1, pmaip1, creb3l2, esama, mcamb, plod1a, piezo1, pard6gb, ybx1, fermt2, cldn5a, jam3b, amotl2a, fzd2, sox18, igf2b, gpc4, notch1b, msna, kdm6ba, myo1cb, spry4,
wls, kdr, acvrl1, gadd45ab, myo18ab, egfl7, kdrl, itga5, smo, dusp6, tmem88a, egr1, foxc1b, sox7, sting1, heg1, frem1b, pals1a, ackr3b, hes1, krt8, klf6a, hspg2, havcr1, hey2,
crip2, lamb1a, dll4, trpv4, il4r.1, rock2a, aqp8a.1, jdp2b, socs3a, inppl1a, eng, sdc4, vclb, tgfb3, epas1b, cav1, cd2ap, cdh5, ccdc80, ehd1b, prdm5, ajuba, rhoua

Gene set: negative regulation of cell growth (GO:0030308)
